Organism: Homo sapiens
Source: Harmonizome dataset COMPARTMENTS Text-mining Protein Localization Evidence Scores 2025
Set type: cellular component
Association: protein-cellular component associations from automated text-mining of biomedical literature
Measurement: association by text-mining

Genes (379):
GGPS1, DET1, PRH1, PRH2, MYB, DDB1, GLIS3, SLC6A8, BCO2, PPP4R3B, HBS1L, BCO1, FBN1, UGP2, FAM170A, YME1L1, HSPA4, ASIC3, ZNF644, BBX, PIF1, GDPGP1, SLC35A2, RIT2, TYRP1,
FBN2, LOC102724560, SP100, LOX, HSPD1, CLPS, CUL4B, SNRK, SFRP4, ISX, LOXL4, SLC25A1, SIGLEC10, KLK15, APEX1, PCDHA4, CUL4A, A1BG, LACC1, HSP90AB1, MIOX, IDI2, CLPP, ENTPD4, HSP90AA1,
AMY2B, PCDHB16, ACAA1, HIGD1C, FBF1, PGLYRP2, HSPB6, AMY1B, SAMM50, AMY2A, CRPPA, ADH7, FDPS, PLPP2, HSPA6, MMP10, PRODH, HPGDS, PPP3R2, BFSP2, PCDHGA5, MVK, CYP26A1, ALDH8A1, TIPRL,
GGH, PPOX, ADH1B, FA2H, GSR, EXOSC1, EEF1A1, ZNF346, BBOX1, H6PD, PLPP3, PRPF19, ZFP36L2, HPD, NRIP1, LOXHD1, CRY2, CRY1, EIF5AL1, TBX22, IDI1, ZNF492, CHORDC1, OPN1MW3, SRMS,
TALDO1, MVD, SPINK1, SLC26A2, HSPA1B, SECISBP2, ACSL6, UBL4A, HMGCR, ZIC1, DDHD1, BLVRB, GLB1L3, TXN2, PCDHB11, R3HCC1L, SLPI, RIDA, ACSL5, MED25, PROS1, EBF3, FDFT1, AASDH, EEF1A2,
PRRT1, MAT1A, GLYCTK, ANXA8L1, ADCY10, MARS1, CDCA7, UROD, CLPB, AOC2, ALDH18A1, EBF2, GNPDA1, ACCS, EMP2, TKTL1, NPC1L1, RREB1, GOLPH3, PXDN, EBF1, SORD, GOLT1A, IL32, MMP11,
PXDNL, SHMT2, LIPF, CCS, ACSL1, FAU, DYNC1LI1, PPA1, SOAT2, RAP2A, CYCS, ERRFI1, TRPC4AP, ALAD, TKTL2, FANCB, LYZL6, XRN2, HSPA2, RARS1, HMBS, SCAF1, HSPA1L, TIMM17A, MYBL2,
MDFI, SCARB1, PSMD5, MDH2, EMP1, GPLD1, NFYC, ETF1, CPOX, SHMT1, TKT, F9, ASCL5, SERPINA3, SPCS1, PPIG, LGALS4, ACLY, DZIP1, EFEMP1, SLC25A21, DHRS2, ALDH7A1, ALDH3A2, HADHB,
CHMP1B, CALM3, BCKDHA, SLC25A11, SLC50A1, RHOD, GAPDH, SELENBP1, OAF, PAX6, INS, ACOX1, CIB4, ALDH3B1, GPX3, GUSB, MYC, DGKA, TM4SF18, GIN1, CHMP1A, TPI1, ZCRB1, FDX2, DHRS3,
EVA1A, GET3, CD55, SEC14L4, ECHS1, IL6, SAMD5, ACO1, GPX5, DNAJB1, CCL15, ZNF212, ENO1, TRPV2, AMT, NFYA, MTR, SCD, PKM, STARD3, ALDH5A1, HSD17B8, SLC22A5, ALDH6A1, CES1,
EBF4, ZDHHC22, GABARAPL2, RPL34, LRAT, CNTROB, SOAT1, GPX6, GPX8, GABARAPL1, GPX7, NECTIN3, CEL, HAO1, VDAC1, GPX2, TCN1, MORC4, POFUT3, ALDH9A1, TRNAU1AP, GSPT2, CALML3, CEBPZ, PTGES3,
PRSS35, HSPE1, PROCR, P4HTM, EDF1, HMOX1, MMUT, CALML6, CALML4, STUB1, CALML5, SRGN, ST13, PHGDH, SCAI, EIF5A2, IL5RA, CHRD, MANBA, PNLIP, BCAT1, MT1E, CIRBP, ATP5IF1, COMT,
GPR161, NUDT19, GLO1, SLX4, PGA5, CRYZ, RPE65, IGFBPL1, GRPEL1, GLUL, MED20, MATN1, TRIM31, PYDC1, TXNL4B, SLC35B3, PEF1, ROS1, RPL38, ARFIP2, DR1, SLCO6A1, IL1B, SDHD, H2AZ1,
CCL14, GH1, STX5, DACT1, SDHAF2, MTHFR, TDG, AURKAIP1, FAR1, NOM1, FUT5, ADH1A, GTF3A, ALDH1A3, DNAJC24, RPL12, FRK, MCIDAS, LALBA, RIPK1, MARK2, OPRPN, HPSE, IGF2BP3, GRID1,
H4C15, NFE2L2, HDGFL2, CCL16, POFUT4, RNGTT, STRA6, PTGS2, PON1, NTMT1, KLKB1, OPN1LW, YY2, ZKSCAN7, PSMD2, PMEPA1, ENO4, FEN1, DDA1, MTERF1, RPEL1, RAP1GDS1, GPRIN2, UTP6, PMVK,
GSTO1, PLAT, MRPL1, LGALS1

Set: Chromoplast
A plastid containing pigments other than chlorophyll, usually yellow and orange carotenoid pigments. (Gene Ontology, GO_0009509)
Link: http://amigo.geneontology.org/amigo/term/GO:0009509
